immunodeficiency 31C
Xenopus tropicalis, Alliance of Genome Resources disease annotations

A primary immunodeficiency disease characterized by onset in infancy or childhood of chronic mucocutaneous candidiasis and increased IFNG activation that has material basis in heterozygous gain of function mutation in the STAT1 gene on chromosome 2q32.2.

Identifier: DOID:0111946
Synonyms: autoimmune enteropathy and endocrinopathy-susceptibility to chronic infections syndrome; autosomal dominant immunodeficiency 31C; CANDF7; familial candidiasis 7; IMD31C
Parent terms: is a autosomal dominant disease; is a chronic mucocutaneous candidiasis; is a primary immunodeficiency disease
Evidence codes: IEA electronic annotation

Associated genes (1):
- stat1 (signal transducer and activator of transcription 1): implicated via orthology, IEA based on STAT1 (Hsa)
